Organism: Saccharomyces cerevisiae S288C
Source: Alliance of Genome Resources disease annotations
Evidence codes: IEA electronic annotation

Associated genes (1):
- RTG3 (Rtg3p): implicated via orthology, IEA based on MITF (Hsa)

Disease: Tietze's syndrome
A cartilage disease that is characterized by localized tenderness and non-suppurative swelling, typically associated with the 2nd or 3rd costal cartilages unilaterally caused by inflammation of one or more of the costal cartilages and that has symptom anterior chest pain.
Identifier: DOID:14021
Synonyms: costal chondritis; costalchondritis; costochondral junction syndrome; costochondritis; slipping rib syndrome; Tietze's disease
Parent terms: is a cartilage disease; is a syndrome
